Set: TG(18:1(9Z)/15:0/20:3n6)
Species: Homo sapiens
Database: Harmonizome dataset HMDB Metabolites of Enzymes
Link: http://www.hmdb.ca/metabolites/HMDB49729
Set type: metabolite
Association: protein-metabolite associations by manual literature curation
Measurement: association by literature curation

Genes (34):
APOA1 APOA4 APOA5 APOB APOC3 APOE CD36 CEL CES1 CETP CPT1A CPT1B CPT2 DGAT1 DGAT2 LIPA LIPC LIPE LIPF LIPG LPL MGLL MOGAT1 MOGAT2 MOGAT3
MTTP P4HB PLB1 PNLIP PNLIPRP1 PNLIPRP2 PNPLA3 PNPLA4 SLC27A1
